# synapse assembly involved in innervation

Organism: Gallus gallus
Source: Gene Ontology annotations
Aspect: biological process
Evidence codes: IBA biological aspect of ancestor

The assembly of a synapse within a target tissue in which a nerve is invading.

Genes annotated directly (1):
- FBXO45 (F-box protein 45): involved in, IBA

Identifier: GO:0060386
Synonyms: synapse biogenesis involved in innervation; synaptogenesis involved in innervation
Parent terms: is a synapse assembly; part of innervation
